Organism: Bos taurus
Source: Gene Ontology annotations
Aspect: biological process
Evidence codes: IBA biological aspect of ancestor; IEA electronic annotation; ISS sequence or structural similarity

Genes annotated directly (11):
- SLC30A1 (solute carrier family 30 member 1): involved in, IBA; IEA
- SLC30A10 (solute carrier family 30 member 10): involved in, IBA
- SLC30A2 (solute carrier family 30 member 2): involved in, IBA
- SLC30A3 (solute carrier family 30 member 3): involved in, IEA; ISS; IBA
- SLC30A4 (solute carrier family 30 member 4): involved in, ISS; IBA; IEA
- SLC30A8 (solute carrier family 30 member 8): involved in, IBA
- SLC39A1 (solute carrier family 39 member 1): involved in, IEA; ISS
- SLC39A13 (solute carrier family 39 member 13): involved in, IBA; IEA
- SLC39A14 (solute carrier family 39 member 14): involved in, ISS PMID:15642354
- SLC39A3 (solute carrier family 39 member 3): involved in, ISS; IEA
- SLC39A4 (solute carrier family 39 member 4): involved in, ISS

Genes annotated directly: involved in, IEA (10):
SLC11A1, SLC1A1, SLC30A9, SLC39A2, SLC39A5, SLC39A7, SLC39A8, SLC39A9, TRPM2, TRPM7

Further genes annotated to more specific terms (7):
SLC30A5, SLC30A6, SLC30A7, SLC39A11, SLC39A12, SLC39A6, TMEM163

GO term: zinc ion transmembrane transport
A process in which a zinc II ion is transported from one side of a membrane to the other by means of some agent such as a transporter or pore.
Identifier: GO:0071577
Synonyms: zinc II ion transmembrane transport; zinc ion membrane transport; zinc transmembrane transport
Parent terms: is a zinc ion transport; is a monoatomic cation transmembrane transport
Child terms with annotated genes: zinc ion import into organelle (9); zinc ion import across plasma membrane (9); zinc export across plasma membrane (1)
